GO term: hydrolase activity, acting on carbon-nitrogen (but not peptide) bonds, in cyclic amides
Species: Pseudomonas aeruginosa PAO1
Database: Gene Ontology annotations
Description: Catalysis of the hydrolysis of any non-peptide carbon-nitrogen bond in a cyclic amide.
Identifier: GO:0016812
Parent terms: is a hydrolase activity, acting on carbon-nitrogen (but not peptide) bonds
Child terms with annotated genes: allantoinase activity (2); dihydroorotase activity (3); dihydropyrimidinase activity (1); beta-lactamase activity (2); 5-oxoprolinase (ATP-hydrolyzing) activity (3); hydroxyisourate hydrolase activity (1); imidazolonepropionase activity (1)
Aspect: molecular function
Evidence codes: IBA biological aspect of ancestor; IEA electronic annotation

Genes annotated directly (4):
- dht (D-hydantoinase/dihydropyrimidinase): enables, IBA
- hutI (imidazolonepropionase): enables, IEA
- pyrC (dihydroorotase): enables, IEA
- pyrQ (dihydroorotase): enables, IEA

Further genes annotated to more specific terms (7):
- ampC (beta-lactamase)
- PA0401 (dihydroorotase)
- PA0492 (hypothetical protein)
- PA1518 (5-hydroxyisourate hydrolase)
- PA2112 (hypothetical protein)
- PA4511 (hypothetical protein)
- PA5542 (hypothetical protein)
